Organism: Homo sapiens
Source: Harmonizome dataset CTD Gene-Disease Associations
Set type: disease
Association: gene-disease associations by manual literature curation
Measurement: association by literature curation

Genes (8):
- PCSK5 (proprotein convertase subtilisin/kexin type 5)
- TWSG1 (twisted gastrulation BMP signaling modulator 1)
- OTX2 (orthodenticle homeobox 2)
- SMO (smoothened, frizzled class receptor)
- POLD1 (DNA polymerase delta 1, catalytic subunit)
- SHH (sonic hedgehog signaling molecule)
- ADH4 (alcohol dehydrogenase 4 (class II), pi polypeptide)
- HSPB7 (heat shock protein family B (small) member 7)

Set: Jaw Abnormalities
any structural anomaly of the bony framework of the mouth where the teeth are held (Mammalian Phenotype Ontology, MP_0000454)
Link: http://ctdbase.org/detail.go?type=disease&acc=MESH:D007569
